hyoid cartilage primordium
Mus musculus, Alliance of Genome Resources curated wild-type expression

Identifier: EMAPA:36065
Parent terms: part of pharynx
Child terms with annotated genes: hyoid cartilage condensation (9)
Aspect: anatomical structure

Genes expressed here (10):
- Fgfr2 (fibroblast growth factor receptor 2): (TS19, RNA in situ) PMID:1667382
- Col10a1 (collagen, type X, alpha 1): (TS22, RNA in situ) PMID:15981023
- Vegfb (vascular endothelial growth factor B): (TS22, immunohistochemistry) PMID:10340753; (TS20, immunohistochemistry) PMID:10340753
- Ccn2 (cellular communication network factor 2): (TS22, RNA in situ) PMID:15981023; (TS20, RNA in situ) PMID:15981023
- Msx1 (msh homeobox 1): (TS19, RNA in situ) PMID:1680043
- Col11a1 (collagen, type XI, alpha 1): (TS22, RNA in situ) PMID:8563024
- Plagl1 (pleiomorphic adenoma gene-like 1): (TS21, RNA in situ) PMID:14745959
- Id1 (inhibitor of DNA binding 1, HLH protein): (TS22, RNA in situ) PMID:8922523
- Id2 (inhibitor of DNA binding 2): (TS22, RNA in situ) PMID:8922523
- Id3 (inhibitor of DNA binding 3): (TS22, RNA in situ) PMID:8922523

Further genes annotated to more specific terms (9):
- Efemp1 (epidermal growth factor-containing fibulin-like extracellular matrix protein 1)
- Clec3a (C-type lectin domain family 3, member a)
- Sox5 (SRY (sex determining region Y)-box 5)
- Col2a1 (collagen, type II, alpha 1)
- Fam181b (family with sequence similarity 181, member B)
- Mecom (MDS1 and EVI1 complex locus)
- Sox6 (SRY (sex determining region Y)-box 6)
- Esr1 (estrogen receptor 1 (alpha))
- Sox9 (SRY (sex determining region Y)-box 9)
